Gene list: MP:0000729 abnormal myogenesis
Species: Mus musculus
Database: Enrichr library MGI Mammalian Phenotype 2017
Set type: genes associated with a phenotype

Genes (26):
Abl1, Capn6, Creb1, Cxcr4, Dll1, Dock1, Dusp1, Ep300, Flnc, Foxk1, Gab1, Itgb1, Lbx1, Tbx1, Meox2, Met, Myod1, Myof, Myog, Nkx2-5, Rela, Six1, Slk, Sox15, Trim72,
Trio
